# argininosuccinate lyase activity

Organism: Sus scrofa
Source: Gene Ontology annotations
Aspect: molecular function
Evidence codes: IBA biological aspect of ancestor; IEA electronic annotation

Catalysis of the reaction: N-(L-arginino)succinate = fumarate + L-arginine.

Genes annotated directly (1):
- ASL (argininosuccinate lyase): enables, IEA; IBA

Identifier: GO:0004056
Parent terms: is a amidine-lyase activity
